capillary hemangioma
Homo sapiens, Harmonizome dataset DISEASES Text-mining Gene-Disease Association Evidence Scores

Set type: disease
Association: gene-disease associations from automated text-mining of biomedical literature
Measurement: association by text-mining

Genes (66):
SLC2A1, HBA1, HBA2, CD34, TAP1, VEGFA, PROM1, PROX1, FLT1, FLT4, F8, RASA1, CDC5L, ANTXR1, LYVE1, C1GALT1C1, SMARCE1, KDR, PLXNB1, FGF2, VWF, PYM1, LTBP3, TBX2, CTAG2,
RGS5, NRP1, LTBP2, PDPN, NTRK3, IGF2, WT1, HEYL, CLDN11, JAG1, PAX9, HEY2, CXCL14, ADGRV1, FMOD, HBZ, HEY1, UBA52, KISS1, COL18A1, TFPI2, NOTCH3, FKBP1A, LMNB1, NOTCH4,
PITX1, CEACAM1, VEGFB, NOTCH1, PGF, FSHR, AFP, LAX1, HSD17B1P1, TP63, ATF3, THY1, CD209, MIB1, SDC2, DAPK1
